# Pcgf2

Organism: Mus musculus
Source: miEAA, TransmiR Transcription factors precursor

microRNAs (85):
- mmu-mir-101c
- mmu-mir-10b
- mmu-mir-182
- mmu-mir-183
- mmu-mir-297a-2
- mmu-mir-297a-3
- mmu-mir-297a-4
- mmu-mir-297b
- mmu-mir-297c
- mmu-mir-3093
- mmu-mir-3106
- mmu-mir-466a
- mmu-mir-466b-1
- mmu-mir-466b-2
- mmu-mir-466b-3
- mmu-mir-466b-4
- mmu-mir-466b-5
- mmu-mir-466b-6
- mmu-mir-466b-7
- mmu-mir-466b-8
- mmu-mir-466c-1
- mmu-mir-466c-2
- mmu-mir-466c-3
- mmu-mir-466d
- mmu-mir-466e
- mmu-mir-466f-1
- mmu-mir-466f-2
- mmu-mir-466f-3
- mmu-mir-466g
- mmu-mir-466h
- mmu-mir-466l
- mmu-mir-466m
- mmu-mir-466n
- mmu-mir-466o
- mmu-mir-466p
- mmu-mir-467a-1
- mmu-mir-467a-10
- mmu-mir-467a-2
- mmu-mir-467a-3
- mmu-mir-467a-4
- mmu-mir-467a-5
- mmu-mir-467a-6
- mmu-mir-467a-7
- mmu-mir-467a-8
- mmu-mir-467a-9
- mmu-mir-467b
- mmu-mir-467c
- mmu-mir-467d
- mmu-mir-467e
- mmu-mir-483
- mmu-mir-5120
- mmu-mir-5620
- mmu-mir-6236
- mmu-mir-669a-1
- mmu-mir-669a-10
- mmu-mir-669a-11
- mmu-mir-669a-12
- mmu-mir-669a-2
- mmu-mir-669a-3
- mmu-mir-669a-4
- mmu-mir-669a-5
- mmu-mir-669a-6
- mmu-mir-669a-7
- mmu-mir-669a-8
- mmu-mir-669a-9
- mmu-mir-669b
- mmu-mir-669c
- mmu-mir-669d
- mmu-mir-669d-2
- mmu-mir-669e
- mmu-mir-669f
- mmu-mir-669g
- mmu-mir-669h
- mmu-mir-669i
- mmu-mir-669j
- mmu-mir-669k
- mmu-mir-669l
- mmu-mir-669m-1
- mmu-mir-669m-2
- mmu-mir-669o
- mmu-mir-669p-1
- mmu-mir-669p-2
- mmu-mir-9-1
- mmu-mir-96
- mmu-mir-9b-1
